Organism: Mus musculus
Source: miEAA, miRBase Pubmed precursor

microRNAs (60):
mmu-let-7a-2, mmu-let-7e, mmu-let-7f-2, mmu-mir-100, mmu-mir-103-1, mmu-mir-103-2, mmu-mir-107, mmu-mir-132, mmu-mir-134, mmu-mir-143, mmu-mir-152, mmu-mir-155, mmu-mir-16-2, mmu-mir-181b-1, mmu-mir-181c, mmu-mir-182, mmu-mir-190a, mmu-mir-1948, mmu-mir-195a, mmu-mir-196a-1, mmu-mir-196b, mmu-mir-1981, mmu-mir-19b-1, mmu-mir-210, mmu-mir-217,
mmu-mir-221, mmu-mir-222, mmu-mir-23a, mmu-mir-25, mmu-mir-26a-2, mmu-mir-29b-2, mmu-mir-301a, mmu-mir-30d, mmu-mir-32, mmu-mir-329, mmu-mir-34a, mmu-mir-350, mmu-mir-351, mmu-mir-361, mmu-mir-370, mmu-mir-379, mmu-mir-410, mmu-mir-466h, mmu-mir-466i, mmu-mir-466l, mmu-mir-493, mmu-mir-497a, mmu-mir-500, mmu-mir-543, mmu-mir-652,
mmu-mir-664, mmu-mir-669a-1, mmu-mir-669d, mmu-mir-669f, mmu-mir-670, mmu-mir-677, mmu-mir-700, mmu-mir-92a-1, mmu-mir-96, mmu-mir-98

microRNA set: 20668074
